Gene set: enlarged allantois
Species: Mus musculus (genes given as human orthologs)
Database: Harmonizome dataset MPO Gene-Phenotype Associations
Description: increased size of the fetal membrane which contributes to the formation of the umbilical cord and placental blood vessels (Mammalian Phenotype Ontology, MP_0004556)
Link: http://www.informatics.jax.org/searches/Phat.cgi?id=MP:0004556
Set type: phenotype
Association: gene-phenotype associations from phenotyping studies of knockout mice
Measurement: association by various assays depending on phenotype

Genes (15):
HAND1, CSK, BRCA2, HIRA, FGFR1, PLPP3, MIXL1, HSD17B12, FGFR2, PTEN, NR6A1, RAPGEF2, PTK2, RTEL1, CHRD
